Gene list: BL1731 (SPEN)
Species: Homo sapiens
Database: Harmonizome dataset NURSA Protein Complexes
Set type: protein complex
Association: protein-protein complex associations by identification of protein in complex recovered using IP-MS
Measurement: protein complex by immuno-precipitation followed by mass spectrometry

Genes (134):
ACTB, ACTC1, ACTL6A, AHNAK, AHNAK2, AKAP8L, ALYREF, C4B, CBLL1, CDC5L, CPSF6, DDB1, DDX17, DDX21, DDX5, DHX15, EEF1A1, EEF1A2, EFTUD2, EIF4A2, EIF4A3, EXOSC10, EXOSC6, EXOSC9, FIP1L1,
GTF3C3, GTF3C5, H1-1, HCFC1, HDAC1, HDAC2, HDAC3, HNRNPA1, HNRNPC, HNRNPD, HNRNPH1, HNRNPK, HNRNPM, HNRNPR, HNRNPU, HNRNPUL2, HSP90AA1, HSP90AB1, HSPA1B, HSPA1L, HSPA5, HSPA6, HSPA8, HSPA9, HSPB1,
ILF3, INTS1, KDM4C, KIF5C, KIFC1, LMNA, MAP1A, MATR3, MDC1, MKI67, NCOR1, NDRG1, NEB, NONO, NPM1, NUCLEOLIN, NUMA1, PABPC1, PARP1, PBRM1, PCBP1, PCBP2, POLR1E, POLR1G, PPIB,
PRPF19, PTBP1, PUF60, QKI, RACGAP1, RBM14, RBM15, RBM25, RBM28, RBMXL1, RBPJ, RFC2, RFC3, RFC5, RIF1, RPL10A, RPL11, RPL13, RPL14, RPL3, RPL4, RPL6, RPL7, RPL8, RPLP0,
RPS3A, RPS4X, RPS4Y1, RPS8, RUVBL1, RUVBL2, SFPQ, SLTM, SMARCB1, SMARCC2, SPEN, TAF6, TARDBP, TBL1XR1, TBL1Y, TCOF1, TOP1, TOP2A, TOP2B, TRIM21, TRIP13, TUBA1B, TUBA3E, TUBB, TUBB4B,
U2AF1, UCHL5, VIM, WAC, WNK1, WNK4, WTAP, ZBTB4, ZMYND8
